Phenotype: chemical compound excretion: increased (2-ethyl-4-hydroxy-5-methyl-3(2H)-furanone-ethyl-5-methyl-3(2H)-furanone))
Species: Saccharomyces cerevisiae S288C
Database: Saccharomyces Genome Database phenotype annotations
Parent terms: is a chemical compound excretion: increased

Genes whose perturbation gives this phenotype (14):
- ADH1 (alcohol dehydrogenase ADH1): null, homozygous diploid, systematic mutation set PMID:25362059
- ADE4 (amidophosphoribosyltransferase): null, homozygous diploid, systematic mutation set PMID:25362059
- HPR1 (Hpr1p): null, homozygous diploid, systematic mutation set PMID:25362059
- MON2 (Mon2p): null, homozygous diploid, systematic mutation set PMID:25362059
- RAD6 (E2 ubiquitin-conjugating protein RAD6): null, homozygous diploid, systematic mutation set PMID:25362059
- SPT3 (transcriptional regulator SPT3): null, homozygous diploid, systematic mutation set PMID:25362059
- ADE3 (trifunctional formate-tetrahydrofolate ligase/methenyltetrahydrofolate cyclohydrolase/methylenetetrahydrofolate dehydrogenase ADE3): null, homozygous diploid, systematic mutation set PMID:25362059
- FUN12 (translation initiation factor eIF5B): null, homozygous diploid, systematic mutation set PMID:25362059
- ADE8 (phosphoribosylglycinamide formyltransferase): null, homozygous diploid, systematic mutation set PMID:25362059
- ADE6 (phosphoribosylformylglycinamidine synthase): null, homozygous diploid, systematic mutation set PMID:25362059
- VPS54 (Vps54p): null, homozygous diploid, systematic mutation set PMID:25362059
- ADE1 (phosphoribosylaminoimidazolesuccinocarboxamide synthase): null, homozygous diploid, systematic mutation set PMID:25362059
- LOA1 (lysophosphatidic acid acyltransferase LOA1): null, homozygous diploid, systematic mutation set PMID:25362059
- CCS1 (copper chaperone CCS1): null, homozygous diploid, systematic mutation set PMID:25362059
